Organism: Mus musculus
Source: Gene Ontology annotations
Aspect: biological process
Evidence codes: IBA biological aspect of ancestor; IEA electronic annotation; IMP mutant phenotype; ISO sequence orthology; ISS sequence or structural similarity

Genes annotated directly (5):
- Tamm41 (TAM41 mitochondrial translocator assembly and maintenance homolog): involved in, IEA; ISS; IBA
- Crls1: involved in, IMP PMID:35147173; ISS; IBA; IEA; 1 more
- Ptpmt1 (protein tyrosine phosphatase, mitochondrial 1): involved in, IMP PMID:21641550; ISS; IEA; ISO
- Pgs1 (phosphatidylglycerophosphate synthase 1): involved in, IEA; ISS; IBA
- Spata18 (spermatogenesis associated 18): acts upstream of or within, ISO

GO term: cardiolipin biosynthetic process
The chemical reactions and pathways resulting in the formation of cardiolipin, 1,3-bis(3-phosphatidyl)glycerol.
Identifier: GO:0032049
Parent terms: is a phosphatidylglycerol biosynthetic process; is a cardiolipin metabolic process
